# ovarian follicle development

Organism: Bos taurus
Source: Gene Ontology annotations
Aspect: biological process
Evidence codes: IBA biological aspect of ancestor; IEA electronic annotation; ISS sequence or structural similarity; NAS non-traceable author statement

The process whose specific outcome is the progression of the ovarian follicle over time, from its formation to the mature structure.

Genes annotated directly (10):
- ANG (angiogenin, ribonuclease, RNase A family, 5): involved in, NAS PMID:10092530
- CEBPB (CCAAT enhancer binding protein beta): involved in, IEA; ISS
- EIF2B4 (eukaryotic translation initiation factor 2B subunit delta): involved in, IEA; ISS
- EIF2B5 (eukaryotic translation initiation factor 2B subunit epsilon): involved in, IEA
- FOXL2 (forkhead box L2): involved in, ISS; IEA
- FSHB (follicle stimulating hormone subunit beta): involved in, IBA
- INHBA (inhibin subunit beta A): involved in, ISS; IEA
- LHB (luteinizing hormone subunit beta): involved in, IBA
- LHCGR (luteinizing hormone/choriogonadotropin receptor): involved in, IBA
- NPPC (natriuretic peptide C): involved in, IEA

Genes annotated directly: involved in, ISS (4):
- AMH (anti-Mullerian hormone)
- EIF2B2 (eukaryotic translation initiation factor 2B subunit beta)
- KIT (KIT proto-oncogene, receptor tyrosine kinase)
- SOD1 (superoxide dismutase 1)

Further genes annotated to more specific terms (4):
BMPR1B, LOC100126230, FSHR, PTGS2

Identifier: GO:0001541
Parent terms: is a animal gross anatomical part developmental process; part of female gonad development
Child terms with annotated genes: antral ovarian follicle growth (4); follicle-stimulating hormone signaling pathway (2)
